Gene set: TG(15:0/18:3(9Z,12Z,15Z)/22:4(7Z,10Z,13Z,16Z))
Species: Homo sapiens
Database: Harmonizome dataset HMDB Metabolites of Enzymes
Link: http://www.hmdb.ca/metabolites/HMDB43647
Set type: metabolite
Association: protein-metabolite associations by manual literature curation
Measurement: association by literature curation

Genes (34):
APOA5 APOA4 CES1 PNLIPRP1 CETP MOGAT1 LIPG CPT1B SLC27A1 LIPF LPL APOC3 MOGAT2 CD36 P4HB PNPLA3 LIPA DGAT1 DGAT2 APOB PNPLA4 MTTP APOE PNLIP LIPE
PLB1 MGLL LIPC CEL MOGAT3 CPT1A CPT2 APOA1 PNLIPRP2
